# CDC23

Organism: Homo sapiens
Source: Harmonizome dataset NURSA Protein-Protein Interactions
Set type: interacting protein
Association: protein-protein associations by co-occurrence of proteins in complexes recovered using IP-MS
Measurement: protein complex by immuno-precipitation followed by mass spectrometry

cell division cycle 23. The protein encoded by this gene shares strong similarity with Saccharomyces cerevisiae Cdc23, a protein essential for cell cycle progression through the G2/M transition. This protein is a component of anaphase-promoting complex (APC), which is composed of eight protein subunits and highly conserved in eukaryotic cells. APC catalyzes the formation of cyclin B-ubiquitin conjugate that is responsible for the ubiquitin-mediated proteolysis of B-type cyclins. This protein and 3 other members of the APC complex contain the TPR (tetratricopeptide repeat), a protein domain important for protein-protein interaction. [provided by RefSeq, Jul 2008] (NCBI Entrez Gene Database, 8697)

Genes (12):
- ANAPC7 (anaphase promoting complex subunit 7)
- CDC27 (cell division cycle 27)
- CDC16 (cell division cycle 16)
- ANAPC5 (anaphase promoting complex subunit 5)
- ANAPC1 (anaphase promoting complex subunit 1)
- ANAPC2 (anaphase promoting complex subunit 2)
- ANAPC4 (anaphase promoting complex subunit 4)
- CDC42BPA (CDC42 binding protein kinase alpha)
- VCP (valosin containing protein)
- ACTR1A (actin related protein 1A)
- STAP2 (signal transducing adaptor family member 2)
- RPRD1A (regulation of nuclear pre-mRNA domain containing 1A)

Link: http://www.ncbi.nlm.nih.gov/gene/8697
